# LAPTM5

Organism: Homo sapiens
Source: miEAA, miRTarBase mature

microRNAs (8):
- hsa-miR-129-5p
- hsa-miR-3127-5p
- hsa-miR-335-5p
- hsa-miR-3918
- hsa-miR-4446-3p
- hsa-miR-4656
- hsa-miR-4680-3p
- hsa-miR-6885-3p
